Organism: Homo sapiens
Source: Harmonizome dataset GO Biological Process Annotations 2025
Set type: biological process
Association: gene-biological process associations from curated gene annotations
Measurement: association by literature curation

Genes (42):
ACE, ACTC1, ATP1A2, ATP1B1, CASQ2, CSRP3, DMD, GAA, GPX1, GRK2, KCNE5, KCNH2, KCNQ1, MYBPC3, MYH6, MYH7, MYL2, MYL3, MYL4, MYL7, MYLK2, PIK3CA, RANGRF, RYR2, SCN1B,
SCN2B, SCN3B, SCN4B, SCN5A, SGCD, SGCG, SGCZ, SLC8A1, SOD1, TCAP, TNNI1, TNNI2, TNNI3, TNNT2, TPM1, TRDN, TTR

Set: heart contraction
The multicellular organismal process in which the heart decreases in volume in a characteristic way to propel blood through the body. (Gene Ontology, GO_0060047)
Link: http://amigo.geneontology.org/amigo/term/GO:0060047
